Organism: Homo sapiens
Source: Enrichr library Rare Diseases AutoRIF Gene Lists
Set type: genes associated with a disease
Resource: https://amp.pharm.mssm.edu/geneshot/

Genes (85):
AFP, AGA, ARC, BAD, C2, C3, C4A, C5, CA2, CALCA, CAPS, CAPS2, CASP3, CBLIF, CCL2, CD2, CD36, CD4, CD40, CD9, CDA, CFP, CHPF, CLU, CREM,
CRP, DCC, DSP, DTX1, EGR1, FAS, FAU, FOS, GFAP, GZMK, HLA-DQB1, HLA-T, IL18R1, IL5RA, ITCH, KCNC1, KIT, KY, MAK, MANEA, MARCO, MARS1, MIA, MOK, MSN,
MTX1, MTX2, MTX3, NAV1, NODAL, NSF, PALM, PIP, POLI, PRL, PTGS2, RHO, SCN10A, SCN4A, SCN5A, SIGIRR, SLC1A2, SPR, SRI, SST, TAT, TDH, TNF, TOLLIP, TOX,
TRPA1, TRPC1, TRPC4, TRPC5, TRPM8, TRPV1, UNG, VIP, VIPR2, VWF

Set: Ciguatera fish poisoning
